caveola neck
Macaca mulatta, Gene Ontology annotations

A membrane microdomain that forms a necklace around the bulb (crater) of a caveola. Intramembrane particles are concentrated in this region and cytoskeletal components, including actin, are highly enriched in the area underlying it.

Identifier: GO:0099400
Parent terms: is a plasma membrane region; is a membrane microdomain; part of caveola
Aspect: cellular component
Evidence codes: IEA electronic annotation

Genes annotated directly (1):
- LRRK2 (leucine rich repeat kinase 2): located in, IEA
